Atg12 activating enzyme activity
Dictyostelium discoideum, Gene Ontology annotations

Catalysis of the activation of the small ubiquitin-related modifier APG12, through the formation of an ATP-dependent high-energy thiolester bond.

Identifier: GO:0019778
Parent terms: is a ubiquitin-like modifier activating enzyme activity
Aspect: molecular function
Evidence codes: IBA biological aspect of ancestor

Genes annotated directly (1):
- atg7 (E1-like enzyme family protein): enables, IBA
